Organism: Mus musculus
Source: miEAA, miRTarBase mature

microRNAs (1):
mmu-miR-24-3p

microRNA set: Pknox2
